Organism: Escherichia coli K-12
Source: Gene Ontology annotations
Aspect: molecular function
Evidence codes: IBA biological aspect of ancestor; IDA direct assay; IEA electronic annotation

Genes annotated directly (2):
- gudD: enables, IDA PMID:11513584; IDA PMID:9772162; IEA; IBA
- gudX: enables, IBA

GO term: glucarate dehydratase activity
Catalysis of the reaction: D-glucarate = 5-dehydro-4-deoxy-D-glucarate + H2O.
Identifier: GO:0008872
Parent terms: is a hydro-lyase activity
